Organism: Pseudomonas aeruginosa PAO1
Source: Gene Ontology annotations
Aspect: biological process
Evidence codes: IBA biological aspect of ancestor

Genes annotated directly (1):
- trmB: involved in, IBA

Further genes annotated to more specific terms (2):
rsmG PA3048

GO term: RNA (guanine-N7)-methylation
The addition of a methyl group to the N7 atom in the base portion of a guanine nucleotide residue in an RNA molecule.
Identifier: GO:0036265
Parent terms: is a RNA methylation
Child terms with annotated genes: rRNA (guanine-N7)-methylation (2); tRNA (guanine-N7)-methylation (1)
